# PMC10418941__F3

Organism: Homo sapiens
Source: Harmonizome dataset PFOCR Pathway Figure Associations 2024
Set type: pathway
Association: protein-pathway associations extracted from figures in published literature
Measurement: association by literature curation

LSCs’ microenvironment in relation to epigenetic modification (Pathway Figure Optical Character Recognition, )

Genes (14):
CASP1, CD44, CD68, CTCF, IL6, LAMB3, MYC, PTEN, PTPRC, RUNX2, TLR4, TLR7, TNF, VEGFA

Study: PMC10418941
Link: https://pfocr.wikipathways.org/figures/PMC10418941__F3.html
